# increased susceptibility to infection induced morbidity/mortality

Organism: Mus musculus
Source: Mouse Genome Informatics, Mammalian Phenotype annotations of single-gene genotypes

increased likelihood that an organism will display the expected moribund state caused by a pathogenic invasion or from components of or toxins produced by pathogens

Genes whose perturbation gives this phenotype (10):
- B2m (beta-2 microglobulin): B2m<tm1Unc>/B2m<tm1Unc> PMID:17562770
- Ccl2 (C-C motif chemokine ligand 2): Ccl2<tm1Rol>/Ccl2<tm1Rol> PMID:19641038
- Clec4n (C-type lectin domain family 4, member n): Clec4n<tm1Yiw>/Clec4n<tm1Yiw> PMID:20493731
- Ctsg (cathepsin G): Ctsg<tm1.1Roes>/Ctsg<tm1.1Roes> PMID:10714686
- Elane (elastase, neutrophil expressed): Elane<tm1(cre)Roes>/Elane<tm1(cre)Roes> PMID:10714686
- Il17a (interleukin 17A): Il17a<tm1Yiw>/Il17a<tm1Yiw> PMID:20493731
- Klra8 (killer cell lectin-like receptor, subfamily A, member 8): Klra8<Cmv1-r>/Klra8<Cmv1-r> PMID:15784573
- Marchf3 (membrane associated ring-CH-type finger 3): Marchf3<em1Hbsh>/Marchf3<em1Hbsh> PMID:30442668
- Pgap4 (post-GPI attachment to proteins GalNAc transferase 4): Pgap4<em1Osbir>/Pgap4<em1Osbir> PMID:35151686
- Trim38 (tripartite motif-containing 38): Trim38<tm1(KOMP)Vlcg>/Trim38<tm1(KOMP)Vlcg> PMID:26392463

Further genes annotated to more specific terms (175):
Ace2, Adamdec1, Adh5, Agbl4, Agbl5, Aicda, Aim2, Ank1, Apcs, Aqp4, Ash1l, AW112010, Batf2, Bpifa1, Btk, C3, C4b, Camp, Cav1, Cblif, Ccr1, Ccr2, Cd1d1, Cd209b, Cd274,
Cd36, Cd47, Cftr, Cgas, Cimap2, Clec12a, Clec4d, Copg1, Coq6, Cr2, Cx3cr1, Cxcr4, Cyrib, Ddx60, Dhx58, Diaph1, Dpp4, Ebi3, Egfr, Fbxo7, Fcmr, Fcna, Fcnb, Flt3, Foxn1,
Fpr1, Gbp2, Gbp2b, Gbp7, Gpr15, Gsdma, Gsdmd, Gt(ROSA)26Sor, Hamp, Hcfc2, Hmox1, Hrh1, Ifit1, Ifit2, Ifitm3, Ifnar1, Ifng, Ifngr1, Il12b, Il13, Il15, Il17re, Il1b, Il1r1, Il22,
Il23a, Il27, Il34, Il36g, Il4, Il6, Irf7, Irgm2, Jak3, Kcnj8, Lao1, Lif, Lrrc55os, Lrrc8e, Lst1, Lta, Ltb, Mapkapk2, Marchf2, Mavs, Mir146, Mmp9, Morrbid, Msr1, Muc4,
Muc5b, Myd88, Ncoa3, Ncr1, Neurl3, Nfkb1, Nfkbia, Nkg7, Nlrc4, Nlrp6, Nlrp9b, Nod2, Nos3, Pglyrp1, Pias1, Pilra, Pklr, Plat, Prf1, Psmb10, Ptgdr, Rdur, Rhbdf2, Rigi, Rnf115,
Rnf144a, Rorc, Sarm1, Selenok, Serpinb1a, Serpine1, Sertad3, Sfn, Slamf6, Slc29a3, Slfn2, Snrnp40, Snx8, Socs4, Sp140, Stat1, Stat2, Stat4, Sting1, Stk38, Tbk1, Tfeb, Tfpi2, Ticam1, Tlr2,
Tlr3, Tlr4, Tlr9, Tmem268, Tnf, Tnfrsf1a, Trim14, Trim35, Trim41, Trim65, Trim8, Trpm2, Trpv2, Tyk2, U90926, Ubl7, Usp18, Usp20, Xaf1, Yod1, Zc3h7ait, Zcchc3, Zdhhc1, Zfp292, Zup1

Identifier: MP:0009787
Synonyms: decreased resistance to infection induced morbidity/mortality; increased sensitivity to infection induced morbidity/mortality
Parent terms: is a increased susceptibility to infection; is a abnormal susceptibility to infection induced morbidity/mortality
Child terms with annotated genes: increased susceptibility to bacterial infection induced morbidity/mortality (101); increased susceptibility to viral infection induced morbidity/mortality (77); increased susceptibility to parasitic infection induced morbidity/mortality (10)
